PMC10330983-ab-22-0432-Supplementary-Table-8.pdf-64-TESK2 TESK2
Homo sapiens, Enrichr library Rummagene kinases

Study: PMC10330983
Set type: gene sets mined from supplementary tables of open-access papers
Resource: https://rummagene.com/

Genes (28):
- TNS3 (tensin 3)
- TNIP1 (TNFAIP3 interacting protein 1)
- TGIF1 (TGFB induced factor homeobox 1)
- TFEC (transcription factor EC)
- TMEM63C (transmembrane protein 63C)
- TMPO (thymopoietin)
- TET1 (tet methylcytosine dioxygenase 1)
- TG (thyroglobulin)
- TNFSF4 (TNF superfamily member 4)
- TF (transferrin)
- TMOD1 (tropomodulin 1)
- TGFBR3 (transforming growth factor beta receptor 3)
- TM9SF3 (transmembrane 9 superfamily member 3)
- TMEM185A (transmembrane protein 185A)
- TNFSF8 (TNF superfamily member 8)
- TOM1L2 (target of myb1 like 2 membrane trafficking protein)
- TMEM127 (transmembrane protein 127)
- THADA (THADA armadillo repeat containing)
- TMEM108 (transmembrane protein 108)
- TMED7 (transmembrane p24 trafficking protein 7)
- TMEM229A (transmembrane protein 229A)
- TNC (tenascin C)
- MSANTD3-TMEFF1 (MSANTD3-TMEFF1 readthrough)
- TMED7-TICAM2 (TMED7-TICAM2 readthrough)
- TMEM182 (transmembrane protein 182)
- TMEFF1 (transmembrane protein with EGF like and two follistatin like domains 1)
- THEMIS (thymocyte selection associated)
- TPH2 (tryptophan hydroxylase 2)
